# positive regulation of sister chromatid cohesion

Organism: Canis lupus familiaris
Source: Gene Ontology annotations
Aspect: biological process
Evidence codes: IEA electronic annotation

Any process that activates or increases the frequency, rate or extent of sister chromatid cohesion.

Genes annotated directly (2):
- FEN1 (flap structure-specific endonuclease 1): involved in, IEA
- RAD21 (RAD21 cohesin complex component): involved in, IEA

Further genes annotated to more specific terms (4):
- BUB1 (BUB1 mitotic checkpoint serine/threonine kinase)
- MACROH2A1 (macroH2A.1 histone)
- SLF1 (SMC5-SMC6 complex localization factor 1)
- SLF2 (SMC5-SMC6 complex localization factor 2)

Identifier: GO:0045876
Synonyms: up regulation of sister chromatid cohesion; up-regulation of sister chromatid cohesion; upregulation of sister chromatid cohesion
Parent terms: is a regulation of sister chromatid cohesion; is a positive regulation of cell cycle process; is a positive regulation of chromosome organization
Regulates: positively regulates sister chromatid cohesion
Child terms with annotated genes: positive regulation of maintenance of sister chromatid cohesion (4)
